# 3,4-dihydroxy-2-butanone-4-phosphate synthase activity

Organism: Pseudomonas aeruginosa PAO1
Source: Gene Ontology annotations
Aspect: molecular function
Evidence codes: IEA electronic annotation

Catalysis of the reaction: D-ribulose 5-phosphate = (2S)-2-hydroxy-3-oxobutyl phosphate + formate + H+.

Genes annotated directly (1):
- ribB (3,4-dihydroxy-2-butanone-4-phosphate synthase): enables, IEA

Identifier: GO:0008686
Parent terms: is a carbon-carbon lyase activity
